# Helicobacter Infections

Organism: Homo sapiens
Source: Comparative Toxicogenomics Database

Marker or mechanism genes (7):
- CDH1 (cadherin 1): PMID 19184424
- TFRC (transferrin receptor): PMID 16733738, 17163184
- IFNGR1 (interferon gamma receptor 1): OMIM 600263
- PRKAA1 (protein kinase AMP-activated catalytic subunit alpha 1): PMID 28220687
- PSCA (prostate stem cell antigen): PMID 28220687
- PTPRZ1 (protein tyrosine phosphatase receptor type Z1): PMID 17030583
- CDKN1B (cyclin dependent kinase inhibitor 1B): PMID 15138205

Identifier: MESH:D016481
